KMS-26
Homo sapiens, Enrichr library DepMap CRISPR GeneDependency CellLines 2023

Set type: genes whose CRISPR knockout reduces the fitness of a cancer cell line
Resource: https://depmap.org/

Genes (577):
SVBP, ALG12, AAAS, CITED4, ALG3, RANBP1, PTTG1, TAPBP, PCYT2, PLEKHM1, MBTPS2, NDUFA1, C17orf75, MPV17L2, RAB13, COA6, VPS52, TSFM, UFM1, LAMTOR4, EHMT2, PHIP, C17orf58, LARS2, SLC15A3,
CCL5, SMARCD1, ARID3B, GPATCH1, PTAR1, SETBP1, GART, MARCHF5, COX11, POM121, ATP5MGL, FPGS, IMMT, MTHFD1, TMEM208, UBALD2, CPOX, VPS16, LGALS9B, OR10H1, NDUFA8, MRPS27, MRPL15, SETDB1, MEAF6,
RTRAF, COA7, KRAS, PET117, CDK6, NDUFAF4, SLC38A2, UNC50, POT1, RPRD1B, NDUFB8, TAF6L, PTBP1, RGP1, PHF23, PDXK, SPAG17, MANF, SMG8, ITPK1, SEC62, TWNK, HAX1, TMEM41B, ERICH4,
NDUFB11, NT5M, SSBP1, FOXO3, CDK2AP1, BLTP2, KLHDC8A, PARS2, SREBF1, OST4, VKORC1L1, CLUH, MRPS18B, KRT33A, NDUFB4, KCTD10, RAB6A, EEFSEC, STARD7, MED19, STT3A, KEAP1, DYRK1A, RPIA, FBLIM1,
ENO1, TTLL11, HJV, RUNX1, SMCR8, CYC1, OR1E2, KIF22, C19orf25, CBFB, MIOS, PMVK, COQ2, CHCHD3, C9orf78, AHCYL1, RILP, UBE2H, CTDNEP1, LRRC75A, POGZ, LIN54, AQP12B, SLC39A9, PMM2,
AGAP9, NDUFA3, BAZ1B, RFK, UBE3D, BRMS1, MAEA, MRPS25, IRS2, UBA5, GCN1, BTAF1, UMPS, SRSF9, PPY, XTBD1, BAP1, COQ3, SEC23B, GATAD1, MT2A, LCE3A, SKIL, TUBE1, GSDMA,
UFL1, MRPL51, METTL5, COX6C, PI4KB, VPS29, NR2F2, JMJD6, OR4K1, IRS1, METTL1, TXNRD1, TDG, GRSF1, GNPNAT1, SFTA2, ARF1, TENT4B, FAM124A, KIF18B, NDUFS2, API5, GTSE1, AIFM2, C1QBP,
FBXO11, STAT3, EFR3A, MRPS26, NDUFAF7, KDM1A, CDC50A, IPO5, KMT2A, KDM5A, TRMT10C, AQP7, WHR1, NSUN4, SCYL1, YTHDF2, TAF13, PDSS2, CNPY2, PSMB11, MED24, STK11, ZC3H10, BCS1L, GFM1,
PTCD1, KMT2D, HEMK2, MED10, SCAF4, CAD, TUBD1, SLC25A1, CLCC1, PRORP, NDUFA13, TPRKB, EED, SUPT7L, PPCDC, NDUFA2, MEF2C, DLD, STN1, NFKB2, H1-7, MIB1, GCLM, SUPT20H, COQ5,
CSH2, THAP12, MED15, RRP36, DDI2, CACNA1G, TSPYL5, ARL5C, UBE2G2, COASY, KLF2, PSMG1, SUZ12, SURF4, CIART, AIFM1, ZNF730, DNAJB6, ZC3H13, CDK5RAP3, BMAL2, FURIN, ZFAT, MAPRE1, PRAMEF18,
IRF4, ATP5MC1, HSD17B12, SLC30A9, PAGR1, IKZF1, SMIM3, CPAMD8, ATIC, ZCCHC7, FAF2, KDM5C, IPPK, RER1, OSM, FIS1, UBE2S, SDC1, MRPL24, MRPL20, TAF4, LCE1B, TPM4, VCF2, MT1G,
IKBKB, S100A5, MRPS6, HLA-A, OXSM, CCND2, MICOS10, DPM3, LIFR, SINHCAF, PEX11B, DCPS, ZMYND8, ADSS2, CTAGE9, OR1D5, IGF1R, HEATR3, WDR73, TFPT, RPUSD3, FAAP100, INTS14, EPOP, PARL,
DPM2, DHX30, RTN4IP1, FLVCR1, ALAD, WNT10B, MRPL14, PAXIP1, VTN, PRDX6, FARS2, SLC25A26, UQCRQ, ZNF460, WRAP53, NDUFAF3, RELA, SYNCRIP, NACA2, UXS1, USF2, ELOA, BRPF1, DDX39A, MAF,
NDUFS7, EP300, VOPP1, LGALS9, MRPL12, COX18, LLPH, UBE2Q1, CARS2, TSC2, DHODH, MRPS17, TRNAU1AP, CA5A, ATP1B3, CPD, ZFAND5, COIL, MEN1, TIPARP, ZFC3H1, RNF31, KCNJ9, PGM3, CDIN1,
NME2, PIM2, PDE12, CPNE7, DOLK, SMAD7, MRPS9, CHD8, ALX3, H2AC25, CIT, WDR48, MRPL3, SCNM1, RTTN, SLC7A5, TOX4, VPS39, PITRM1, SNX27, KPNA2, MRPS15, TEN1, TSC22D2, DROSHA,
TAF5L, SDHB, TFAP4, ANKRD52, HSD17B10, NIPBL, ELL2, KRTAP10-9, GADD45GIP1, ATP2C1, TADA3, DPM1, SLC25A22, CHKA, SPTSSA, RNASEH2C, TNFRSF13B, MRPL22, SCO1, MRPL40, CDCA3, KRT31, TRAF6, SLC16A1, KDSR,
MRPL23, OR2A14, SETD2, MTA2, RPRD2, FADD, COA5, GOT2, COX6A2, HDAC1, ACAD9, FLI1, TOR2A, LSM12, SNRPA, NSMCE4A, DDX28, TEDC1, CDH24, MPDU1, GPI, SEPHS2, CTBP1, NDUFC1, MRPL16,
NASP, KAT6A, DHX29, RNASEH2A, ARID1A, UQCR11, HNRNPA1, CHP1, MBNL1, MED25, RMI2, SYNPO2L, ECSIT, CRYGD, CLPP, AGPAT1, AVPR1A, PPA2, SRM, TARBP2, ZNF217, CADM4, CFDP1, GTPBP8, COXFA4,
PIK3CA, ADAT2, HIGD2A, JAK1, PDSS1, NGLY1, COA3, PGP, PRCC, TADA1, MED23, DRAP1, SLC3A2, MRPL18, PPIH, LARP1, GANAB, KDM8, TAFAZZIN, AKIRIN1, NDUFB2, FOXS1, SPECC1L, BATF3, GET4,
ABHD11, RRAGA, GTF3C6, NAMPT, SMARCD2, PFAS, GTF2H5, RPUSD4, GATC, DUSP22, NDUFS3, COX10, MYB, SPATA31A7, MRPL17, IGLL1, DARS2, CARM1, PRDM1, IMPDH2, WASHC2C, ARHGAP45, RARS2, EMC4, SLC35B2,
ATXN7L3, LRRC37A3, LRPAP1, SLC20A1, EARS2, PHF12, MED13L, H2AC21, RNF168, CCDC43, GLMN, JAZF1, GJA3, NUP188, AARS2, VDAC2, RCOR1, REXO2, TEDC2, SP1, LRP8, ATP5ME, INTS15, SEPSECS, DNAJB11,
NDUFV2, CCNC, DLST, NOA1, SAP130, NDUFB6, H2AC7, PEDS1, CLPX, NDUFA10, CREBBP, CS, IL6ST, ZC3H4, HUS1, LIAS, CNOT11, RAB10, DNLZ, FAHD2B, CCNT1, IDH3A, CIAO2A, GFM2, CHUK,
TPSAB1, COX5B, CMIP, SLC2A1, TSEN34, XRCC2, RICTOR, CNBP, ATP5MC2, TMEM44, POU2F1, PRPF39, MON2, INTS10, ARID2, FASTKD5, BRCA2, CEP43, PCGF1, CCDC12, OR4N2, SLC5A3, STRIP1, MICOS13, NMNAT1,
NUP42, TKT
